# CDKL1 (cyclin dependent kinase like 1)

Organism: Homo sapiens
Source: KEA3, STRING library
Content: functional partners from STRING

Associated proteins (369):
A1BG-AS1, ABT1, ACAP3, ACBD7, ADAP2, ADAT2, ADGRL4, ADRA1A, ADRA1D, AHCY, AHCYL1, AHCYL2, AKT1, AKT2, AKT3, AKTIP, ALDH18A1, ALDH1L2, ALG2, ALOXE3, AMPD3, ANKS6, ARFRP1, ARHGAP18, ARHGEF3,
ARID4B, ARID5B, ARL13A, ARL13B, ARL4D, ARL6, ARRDC4, ASPA, ASPG, ATL1, ATP5F1A, AURKA, AURKB, AURKC, B3GALT5, B9D1, B9D2, BBS5, BCCIP, BDNF, BLVRA, BOD1L1, CABP4, CAMK1, CAMK1D,
CAMK1G, CAMK2A, CAMK4, CAPZA3, CASC3, CC2D2A, CCDC24, CCNE1, CCNG1, CCNH, CDH6, CDK10, CDK15, CDK16, CDK18, CDK20, CDK5R1, CDK5R2, CDK7, CDKL4, CEP164, CEP290, CEP83, CEP89, CFAP53,
CILK1, CILP, CIT, CLMN, CMTM8, CNGA1, CNGA3, CNGB3, CNKSR2, COMTD1, COPS4, COPS8, CPLANE2, CRH, CSNK1A1L, CSNK1D, CSNK1G2, CSTF2T, DAPK2, DAPK3, DDX11, DERL3, DLX5, DMAC2L, DNAJB9,
DRC1, DUSP23, DUSP6, DYNC2LI1, EDIL3, EGF, EPS8, EYA4, FAM180A, FANCG, FBXO38, FGL1, FKBP5, FNDC1, FPGT, FRAS1, FRK, G2E3, GALNT11, GALNT14, GAS7, GDF7, GLB1L2, GNAT2, GNL3,
GNPNAT1, GNRHR, GPATCH11, GPRASP2, GRAMD2A, GUCA1A, HCK, HERPUD1, HIF3A, HSPA13, IFT140, IFT20, IFT52, IFT74, IFT80, IGFBP3, IGFBPL1, IL3RA, INPP1, INPP5J, INVS, IRAK4, KIAA1328, KIF19, KIF24,
KLHDC1, KLHL29, KLHL33, L2HGDH, LAD1, LCK, LDB2, LIN7B, LYN, LYPD8, MAK, MAP2K1, MAP2K2, MAP2K3, MAP2K6, MAP2K7, MAP3K8, MAP4K1, MAP4K3, MAP4K5, MAP6, MAPK10, MAPK8, MAPK8IP1, MAPK9,
MAPKAPK2, MAPKAPK3, MBNL2, MECP2, METTL22, MGST2, MICAL3, MKS1, MOK, MORC1, MORC2, MOS, MTHFD2, MYLK4, MYO1G, NAP1L5, NCEH1, NEK1, NEK2, NEK3, NEK6, NEK7, NFKBIE, NFRKB, NIM1K,
NIPAL1, NPHP1, NPHP4, NR2C1, NT5C1A, NUAK1, NUAK2, NUCB2, NUCKS1, NUS1, OPN1SW, OSBP2, OSBPL10, OXSR1, PAG1, PAK1, PAK2, PAK3, PARP6, PCDH7, PCDHB1, PDE3A, PDE6G, PDE8B, PDHX,
PDIK1L, PDPK1, PFKFB1, PHKG1, PHKG2, PHYHIPL, PIM1, PIM2, PIM3, PKMYT1, PLA1A, PNCK, PPP1R14B, PPP1R15B, PRELP, PRKAA1, PRKAA2, PRKACA, PRKACB, PRKACG, PRKAG3, PRKCSH, PRKX, PRMT8, PRPF38B,
PSD2, PSKH1, PSKH2, PSMB5, PTGER4, PTTG1IP, QPCT, RAB24, RAB28, RASGEF1C, RASL11B, RBKS, RECQL5, REM2, RERG, RFC2, RGS6, RGS7, RGS9BP, RMND1, RP2, RPGRIP1L, RPS6KB1, RPS6KB2, RSPH3,
SCLT1, SELENOK, SERP1, SGK1, SGK2, SGK3, SIN3A, SIRT1, SKP1, SLC7A1, SNRPN, SOS2, STAR, STEAP4, STK16, STK17A, STK17B, STK24, STK25, STK26, STK3, STK32A, STK32B, STK32C, STK33,
STK39, STK4, STT3B, SUPT5H, SYCP1, SYN2, TAF1A, TARS3, TBCC, TCTN2, TFCP2L1, TMC2, TMEM107, TMEM116, TMEM138, TMEM17, TMEM218, TMEM237, TMEM67, TMX1, TP53I11, TP53I3, TP53RK, TPGS2, TRIP10,
TRIP6, TSPYL2, TSPYL5, TSSK1B, TSSK2, TSSK3, TSSK4, TSSK6, TTC21B, TTC27, TTLL1, TTLL7, TULP3, TXNDC11, TXNL4B, UBE2Q2P16, UBXN10, UHRF2, USP28, WDPCP, WDR83, WHRN, WNT11, WWC1, ZBTB2,
ZBTB25, ZBTB26, ZCCHC12, ZFR, ZMYM1, ZNF146, ZNF23, ZNF235, ZNF248, ZNF25, ZNF274, ZNF385B, ZNF385D, ZNF507, ZNF518B, ZNF860, ZSCAN30, ZSWIM3, ZWILCH
